GO term: nucleotide biosynthetic process
Species: Candida tropicalis MYA-3404
Database: Gene Ontology annotations
Description: The chemical reactions and pathways resulting in the formation of nucleotides, any nucleoside that is esterified with (ortho)phosphate or an oligophosphate at any hydroxyl group on the glycose moiety; may be mono-, di- or triphosphate; this definition includes cyclic-nucleotides (nucleoside cyclic phosphates).
Identifier: GO:0009165
Synonyms: nucleotide anabolism; nucleotide biosynthesis; nucleotide formation; nucleotide synthesis
Parent terms: is a nucleotide metabolic process; is a nucleoside phosphate biosynthetic process
Child terms with annotated genes: purine nucleotide biosynthetic process (40); pyrimidine nucleotide biosynthetic process (6); cyclic nucleotide biosynthetic process (1); ribonucleotide biosynthetic process (31); 2'-deoxyribonucleotide biosynthetic process (2); pyridine nucleotide biosynthetic process (9); nucleotide salvage (1)
Aspect: biological process
Evidence codes: IEA electronic annotation

Genes annotated directly: acts upstream of or within, IEA (5):
CTRG_00218, CTRG_05248, DFR1, PRS1, PRS5

Further genes annotated to more specific terms (47):
ADE1 ADE12 ADE13 ADE17 ADE2 ADE5,7 ADE6 ADE8 ATP1 ATP16 ATP2 ATP20 ATP3 ATP4 ATP5 ATP7 CCC2 CDC21 CRP1 CTRG_00007 CTRG_00387 CTRG_01044 CTRG_01184 CTRG_01244 CTRG_01398
CTRG_01783 CTRG_01784 CTRG_02249 CTRG_03162 CTRG_03468 CTRG_03983 CTRG_04268 CTRG_04858 CTRG_04987 CTRG_04991 CYR1 ENA2 GUA1 NPT1 PMA1 PMR1 PNC1 POS5 URA1 URA3 URA7 YNK1
